Organism: Rattus norvegicus
Source: miEAA, miRWalk GO mature

microRNAs (1):
rno-miR-1-3p

microRNA set: GO0051787 misfolded protein binding
